Organism: Homo sapiens
Source: MSigDB 2026.2.Hs, GO biological process

Members (17):
- STC1 (stanniocalcin 1)
- CLN3 (CLN3 lysosomal/endosomal transmembrane protein, battenin)
- EDNRB (endothelin receptor type B)
- SLC22A12 (solute carrier family 22 member 12)
- SLC22A6 (solute carrier family 22 member 6)
- CORIN (corin, serine peptidase)
- PTH1R (parathyroid hormone 1 receptor)
- ABCG2 (ATP binding cassette subfamily G member 2 (JR blood group))
- SPX (spexin hormone)
- NPPB (natriuretic peptide B)
- GNAS (GNAS complex locus)
- PTH (parathyroid hormone)
- AGT (angiotensinogen)
- ATP6V1B1 (ATPase H+ transporting V1 subunit B1)
- ATP6V0A4 (ATPase H+ transporting V0 subunit a4)
- AGTR1 (angiotensin II receptor type 1)
- NPR1 (natriuretic peptide receptor 1)

Gene set: GOBP_RENAL_TUBULAR_SECRETION
renal tubular secretion
Exact source: GO:0097254
